Organism: Homo sapiens
Source: Enrichr library Rummagene signatures
Set type: gene sets mined from supplementary tables of open-access papers
Resource: https://rummagene.com/

Labelled up (480):
A4GALT ABCG2 ACP1 ACP5 ACRBP ADIPOR1 AHSP ANKH ANP32B AP2S1 ARG1 ARL4A ARMH1 ASCC2 ATP5F1D ATP5F1E ATP5F1EP2 ATP5ME ATP5MF ATP5MG ATP5MGL ATP5MJ ATP5MK ATP5PF ATP5PO
ATP6V0C B4GALT3 BABAM1 BAG1 BBLN BBOF1 BCL2A1 BEX3 BLOC1S1 BLVRB BNIP3L BSG BTF3 C4A C4B C4B_2 CA2 CAMTA1 CARHSP1 CCDC124 CD3D CD52 CDC34 CFAP161 CHCHD2
CHCHD2P9 CHPT1 CHST8 CISD2 CLDN5 CMBL CMTM5 CNPPD1 COA8 COMMD6 COPS3 COPS4 COPS9 COX6A1 COX6B1 COX6C COX7A2 COX7A2L COX7A2P2 COX7B COX7C COXFA4 CR1 CR1L CREG1
CRYM CSTA CTNNAL1 CTTN DBI DCAF12 DMTN DNAJA4 DPCD DPM2 DYNLL1 DYRK3 ECSIT EEF1B2 EEF1D EEF1E1 EGFL7 EIF1 EIF3K ELOB EMC3 EMID1 ENKUR EPB42 ERFE
ESPN FAHD1 FAM117A FAM174C FAM187A FAU FAXDC2 FBXO7 FBXO9 FGFR1OP2 FHL2 FIS1 FKBP1B FKBP8 FLACC1 FN3K FRMD4A FTL FUNDC2 GADD45A GADD45GIP1 GATA1 GDE1 GDF15 GFI1B
GLRX5 GMPR GNA12 GNG11 GP1BB GP9 GPR146 GPR183 GPX1 GPX4 GTF3A GUK1 GYPA GYPB GYPC GYPE H1-2 H2AC25 H2AC4 H2AC8 H2AJ H2BC11 H3C13 H3C14 H3C15
H3C2 HAGH HBA1 HBA2 HBB HBD HBE1 HBQ1 HDGF HINT1 HMBS HPS1 HSPB1 IFI27 IFI27L1 IFI27L2 IFIT1 IFIT1B IFT52 IGF2 IGF2BP2 ISCA1 ITLN1 ITLN2 JAZF1
JTB KCNH2 KEL KLF1 KLRB1 KRT8 LAMTOR5 LGALS3 LIN28A LMOD1 LSM1 LSM7 LYL1 MAF1 MAP2K3 MBNL3 MCEMP1 MCOLN1 MCUR1 MFAP3L MFSD2B MIMS2 MKRN1 MKRN4P MMD
MPC2 MPP1 MRPL11 MRPL14 MRPL22 MRPL23 MRPL32 MRPL36 MRPL53 MRPS21 MT-CO2 MT-ND3 MTURN MXD4 MXI1 MYG1 MYL4 MYL6 MYL9 MYLK MZT2A MZT2B NAA38 NDUFA1 NDUFA13
NDUFA2 NDUFA6 NDUFB11 NDUFB2 NDUFB7 NDUFS4 NDUFS5 NEDD4L NENF NFIA NFIX NINJ2 NME1 NME3 NPRL3 NRGN NTAN1 NUDT1 NUDT4 OAZ1 OCIAD2 ODAD4 OPTN OR2W3 OST4
PA2G4 PARK7 PARVB PBX1 PCGF5 PCSK1N PCYT1B PF4 PF4V1 PFDN4 PFDN5 PGF PHOSPHO1 PIK3R2 PINK1 PIP4K2A PITHD1 PLEK2 PLVAP PNMA3 PNP PNPLA2 POLE4 POLL POLR1D
POLR2J POLR2J2 POLR2J3 PPBP PPM1A PPP2R5B PRDX2 PRDX5 PRDX6 PRR7 PSMA2 PSMD9 PSMF1 PTCRA PTMS PTPRN PTRHD1 PTTG1 PTTG2 PTTG3P PVALB R3HDM4 RAB6B RAD23A RBX1
REXO2 RFESD RFNG RGCC RGS10 RGS6 RHAG RHCE RHD RILP RIOK3 RIPOR3 RNF10 RNF11 RNF187 ROGDI ROMO1 RPL11 RPL12 RPL17 RPL18A RPL21 RPL23 RPL24 RPL26
RPL26L1 RPL27 RPL27A RPL28 RPL29 RPL30 RPL31 RPL32 RPL34 RPL35A RPL36 RPL36A RPL36AL RPL37 RPL38 RPL39 RPL6 RPL7 RPL9 RPLP0 RPLP0P6 RPLP1 RPLP2 RPS10 RPS11
RPS12 RPS14 RPS15 RPS15A RPS17 RPS18 RPS20 RPS21 RPS25 RPS27 RPS27A RPS28 RPS29 RPS3A RPS5 RPS6 RPS7 RPS8 RPS9 RUNDC3A RWDD1 S100A8 SACK1A SAMD14 SCOC
SEC62 SELENOK SERF2 SESN3 SFRP2 SGIP1 SH3BGRL2 SHARPIN SKP1 SLC14A1 SLC1A5 SLC22A16 SLC25A37 SLC25A39 SLC2A1 SLC6A19 SLC7A5 SMIM24 SMIM5 SMOX SNRPD2 SNRPE SNX3 SOD1 SPAG7
SPSB3 SRP14 SRRD SSR4 ST13 ST13P4 ST13P5 ST6GALNAC4 STMP1 SUB1 SVBP TAL1 TCEAL8 TESC THEM5 THOC7 TIMM8B TK1 TLCD4 TMA7 TMA7B TMC5 TMCC2 TMEM14B TMEM14C
TMEM14DP TMEM14EP TMEM256 TMEM40 TMEM63B TMEM86B TMOD1 TMPRSS9 TMSB4X TNFRSF18 TNFRSF4 TNXA TNXB TOMM6 TOMM7 TPGS2 TPM1 TPT1 TPT1P8 TRAPPC2 TRAPPC5 TRIM10 TRIM58 TSPAN33 TSPAN5
TSPAN7 TSPO2 TSR3 TUBA8 TUBB2A TUBB2B TUBB4B TXN UBA52 UBB UBL5 UBXN6 UFC1 UQCR11 UQCRB UQCRH UQCRHL UQCRQ UXT VCF1 WDR45 YBX1 YBX3 YIF1B YOD1
YPEL4 ZDHHC11 ZDHHC11B ZDHHC2 ZMAT2

Gene list: PMC9153011-advancesADV2021005360-suppl1.xlsx-SNGL-FDR 0 05 UP N 538
Study: PMC9153011
